# positive regulation of oxidoreductase activity

Organism: Mus musculus
Source: Gene Ontology annotations
Aspect: biological process
Evidence codes: IDA direct assay; IMP mutant phenotype; ISO sequence orthology

Any process that activates or increases the frequency, rate or extent of oxidoreductase activity, the catalysis of an oxidation-reduction (redox) reaction, a reversible chemical reaction in which the oxidation state of an atom or atoms within a molecule is altered.

Genes annotated directly (4):
- Ccs (copper chaperone for superoxide dismutase): acts upstream of or within, IMP PMID:12968068
- Fdx1 (ferredoxin 1): involved in, ISO
- Lgals9 (lectin, galactose binding, soluble 9): involved in, IDA PMID:21670307
- Ripk3 (receptor-interacting serine-threonine kinase 3): acts upstream of or within, IDA (has input Glud1) PMID:19498109

Further genes annotated to more specific terms (26):
- Akt1 (Akt serine/threonine kinase 1)
- Alox5 (arachidonate 5-lipoxygenase)
- Atp7a (ATPase, copper transporting, alpha polypeptide)
- Coa8 (cytochrome c oxidase assembly factor 8)
- Cyba (cytochrome b-245, alpha polypeptide)
- Ddah1 (dimethylarginine dimethylaminohydrolase 1)
- Esr1 (estrogen receptor 1 (alpha))
- Gch1 (GTP cyclohydrolase 1)
- Gnai2 (G protein subunit alpha i2)
- Gnai3 (G protein subunit alpha i3)
- Hsp90aa1 (heat shock protein 90, alpha (cytosolic), class A member 1)
- Il13 (interleukin 13)
- Kras (Kras proto-oncogene, GTPase)
- Lypla1 (lysophospholipase 1)
- Myo5a (myosin VA)
- Nmt1 (N-myristoyltransferase 1)
- Nod1 (nucleotide-binding oligomerization domain containing 1)
- Nos3 (nitric oxide synthase 3, endothelial cell)
- Park7 (Parkinson disease (autosomal recessive, early onset) 7)
- Ptk2b (PTK2 protein tyrosine kinase 2 beta)
- Rfk (riboflavin kinase)
- Rgn (regucalcin)
- Sdhaf4 (succinate dehydrogenase complex assembly factor 4)
- Sirt3 (sirtuin 3)
- Tnf (tumor necrosis factor)
- Zdhhc21 (zinc finger, DHHC domain containing 21)

Identifier: GO:0051353
Synonyms: oxidoreductase activator; up regulation of oxidoreductase activity; up-regulation of oxidoreductase activity; upregulation of oxidoreductase activity
Parent terms: is a positive regulation of catalytic activity; is a regulation of oxidoreductase activity
Child terms with annotated genes: positive regulation of NAD(P)H oxidase activity (6); positive regulation of nitric-oxide synthase activity (13); positive regulation of superoxide dismutase activity (3); positive regulation of catalase activity (1); positive regulation of succinate dehydrogenase activity (1); positive regulation of cytochrome-c oxidase activity (4)
